Set: cardiovascular system
Species: Homo sapiens
Database: Harmonizome dataset TISSUES Curated Tissue Protein Expression Evidence Scores
Description: The system of heart and blood vessels. (BRENDA Tissue and Enzyme Source Ontology, BTO_0000088)
Set type: tissue
Association: protein-tissue associations by integrating evidence from manual literature curation
Measurement: association by literature curation

Genes (1217):
CRISPLD1, ANGPTL2, PNPLA8, SCARF1, DOCK5, CCN2, JAM2, F13B, TNFAIP2, DMC1, SERPING1, MPC1, CXXC5, EGLN3, ISCU, ZNF425, SCFD1, SLMAP, APRG1, AFP, SETD2, SMCO1, RADIL, CRIP2, SELENOK,
AFM, DCAF13, ABCF3, CNOT2, FMC1, MFN1, CCDC167, EXO5, SPRY4, DCAF16, EIF3L, ADRA1A, GCDH, MYL9, HSP90AA1, P2RX7, PTPN6, TMEM143, DAPP1, CLEC11A, PLCG1, FLNC, GPR84, ANAPC11, MS4A7,
ATP5MG, ACACB, CHST2, UGT2B10, CACNB1, KCNK2, ANP32E, FHL2, MYLK3, MRPL27, RPRD2, IDH2, TFF3, FKBP5, IL33, DDAH2, PPP1R15A, ZCCHC17, TIMM21, KCNA4, AMPD1, ABCB7, LRRC25, NHP2, LYPLA1,
POU5F1, TMEM230, VIPR2, NDUFB10, SIRPB2, PPHLN1, PHLDB2, VAPB, GATA4, TMEM9, GP1BA, PPP1R1A, PRPS1, MEOX2, SEC61G, AP3D1, HEY2, ASPH, MYEF2, PARP9, FUT7, CES1, ITGA11, RPL5, MPDU1,
ITM2A, UBE2J1, RBP1, TMEM69, SAMD9, EVC, NOS2, MIB2, SLC2A11, AGAP3, GNPDA2, GPRASP1, STX5, MRPS23, NDUFB9, DGKZ, P2RY13, CDC42EP3, CTNNBL1, TMEM138, P2RY2, OBSCN, DIAPH1, C2orf15, STXBP6,
CCDC47, PCYOX1, HPSE2, RABGAP1, ZMYM1, ACYP2, COX7C, EMC4, SLC25A12, FBXO9, MYL7, GPAT2, CNN1, MTRES1, CCT5, SCN1B, VPS4A, ITGA10, PLA2G2D, YWHAG, GGA1, SCAPER, LIN9, SPATS2L, FGF12,
SFRP1, CACNA1H, FGF16, PPARG, COX7A2, TBC1D8B, NRXN3, RXRG, METTL2A, ZCCHC7, CREM, UFD1, ATP7A, CCL28, PYGO1, PNISR, XIRP1, RGL3, AK9, PGAP6, VWF, SRRM2, ANGPTL1, NUDC, KLHDC3,
PDLIM1, MRPL42, SKIL, BAZ1A, FABP3, ID2B, ZNF581, RPL39, SERPINA12, HSPBP1, NPR3, AUP1, BDH1, ZNF254, PSMA7, NSFL1C, CNIH1, OTOGL, S1PR1, NCF2, SHROOM4, GHRL, APOBEC2, ZNF385A, HOPX,
RASD2, SLC24A1, SUMO2, BATF2, NMRK2, MEF2A, MYL6, ATP5MJ, FGD6, IFITM3, SON, CCL23, S100A4, PUM1, RAB6A, TNS1, CFLAR, GATB, SLC13A4, ZNF540, MMP9, SLC4A4, DPH5, NR4A3, ZC3HC1,
PDE1C, CALCRL, BMAL2, TMEM182, ATP6V1H, EEF1E1, ARMCX1, NDUFB1, PTPN20, AHSP, MED4, CYP26B1, AHCY, MYLK, BZW2, AASDHPPT, MSTO1, PDE3A, MAP2K7, CCL13, COL5A3, CCDC59, CXCL12, IDH3B, DTNA,
CHMP5, ZC3H7A, TMEM254, ORMDL2, SMC3, LINC02905, POGK, KLF7, AEBP1, NDUFA7, MFSD1, TYW3, SCN7A, CYP4X1, TIMM17B, ADSS1, NAA15, HERC6, STOML1, GTF2A1L, GOSR1, KCNK3, NDUFAF4, SMAD7, MTERF4,
PROCR, TBXA2R, PSMC6, HIGD1A, SELENBP1, TBCK, TSC2, PPP3CC, PDZD11, DPF3, LIPG, GINS2, YIPF5, APBB2, CHCHD7, MIPOL1, RCAN1, HIF3A, DAND5, LAS1L, SLC17A8, KCNAB1, CD300A, CHKB, SLC40A1,
NDUFB8, ATP5PO, FAM9C, LRRC10, ARL4A, CDH5, SDR42E1, CD109, PTPN14, GRHPR, PGR, BCAT2, HSF4, MACROH2A1, FN1, TMEM106A, STYX, SLC4A7, COPZ1, ERF, XIAP, NKX2-5, CNPY3, CDK5RAP3, SCN5A,
SLC7A7, DARS1, PALLD, LMOD3, MRPS10, ICE2, NCOA1, SOX5, SYT15, PPP1CA, SNX25, PLA2G15, NUB1, XRCC5, KCND3, KCNH2, ERGIC2, HHIP, SLC60A2, DDOST, ABLIM3, ACE2, HYAL1, MPZ, VTA1,
SLC30A5, PEA15, THBS4, RPA1, JAG2, NUDT5, AFF4, CA3, XRCC6, MEDAG, AP3B1, PLA2G4E, ABRA, PTX3, TRIAP1, KCNJ12, UGT2B11, SLC2A5, C1GALT1C1, CSRNP2, MYOT, LTBP4, NDUFA6, ATRAID, DNAJC13,
CXCR3, AGAP2, PRKG2, TAGLN, MRPL1, EGLN1, TCERG1, VPS41, GGA3, TMEM216, MRPL32, SMTN, DEFA4, CD8A, G3BP1, TIMP4, ACADM, KLHL40, LRR1, FGF5, HEXIM1, SSBP3-AS1, VCAN, TCEAL3, FXYD1,
FOSL1, FOXD4, PSMD11, NAP1L3, SERF2, RNF181, CYGB, ATP6V1D, COX16, MS4A6A, JKAMP, IFT70B, TRIM55, ADAMTS1, CLCN5, UBE2D3, MAP2, RANBP1, ASPSCR1, MED6, ATP6V1G1, GLRB, PSMD3, APOL3, MINDY3,
DDR2, PDLIM3, CYLD, ATP2B4, RARG, SLBP, FAR2, GCOM1, LAMTOR2, PFKFB2, SMIM24, SAP30L, CNIH4, ADH1A, CTHRC1, DROSHA, MRPL48, TAFAZZIN, TRMO, AHSA1, PRKAA1, MAGOH, STUB1, ZUP1, HSDL2,
NLRP10, COQ6, RABL3, THAP6, MRPL37, METAP2, AKAP12, DNAJC8, MMP10, NT5C1A, DGKE, TCEANC, CTBP2, ZNF841, SDHA, CSGALNACT2, ANXA2, CHST1, IL12RB1, ADPGK, DHRS9, ITGA7, ALB, CORIN, TXNRD2,
DECR1, ZNF438, OSTM1, CD320, NFIC, ABHD18, NDUFA11, LUC7L2, GSTM1, TNFAIP8, MLYCD, ANGPT4, SECISBP2L, APOA1, MMADHC, FOXD4L1, SCAMP1, MYOCD, PLTP, NME6, SCFD2, WASHC4, CHMP4A, NDUFA2, ACE,
GUCY1B2, RTN4, PLXDC1, POLA2, HCN2, MAVS, GPHRA, RTCB, TRAPPC2L, TEAD4, MRPS18B, TRAT1, APOL2, KCND1, ESS2, ANKRD2, ABI1, SUPT3H, ERG28, MB, THBS1, FZD4, TGDS, CCRL2, C1QTNF3,
TMEM204, ZDHHC17, TYROBP, UQCR10, ZNF713, LDAF1, KDSR, TIMM8B, TBCA, ANGPT2, LSMEM2, ATP5PD, UBE2G2, PPBP, PCK1, SIRT6, HSPA4L, JAG1, CRIP1, CYCS, PPP2R5D, NDUFB6, ECE1, GSKIP, MRPL39,
CYP27A1, MCAM, TMEM126B, BRWD1, UBE2G1, ZFP28, PER1, MTCH2, RIPK2, PRKD2, NDRG1, ANTXR2, SPAG7, RCOR3, MAP4, WDR6, CD34, CDCA8, UBE2B, SWAP70, UPF2, KCNMA1, MRPL38, ZNF436, DMPK,
CHUK, CAVIN4, GPBP1, UNC45A, C14orf180, ICAM2, GLB1L2, TMEM59, ARSK, NOP16, TOMM40L, PPP1R14A, FIBP, DISC1, SUMO3, NDUFC2, ITGB1, SPOP, NDUFS5, SAMD1, CDK20, MCFD2, SNTA1, PDSS1, PLCD1,
ALPK2, HACD3, TRMT1L, SSU72, PLOD2, NRN1, EIF1AY, PXDNL, SGCA, MRPS15, DEPTOR, CHRND, NEBL, ADD2, IDH3G, VAMP5, SSR2, BCAR3, FLNB, LTAP1, PTGS2, VCL, UBE2E3, AGAP1, DCPS,
MRPL33, FADD, SELE, BTD, UFC1, HAVCR2, COX8A, MARCHF2, NSDHL, MAT2B, EIF4E2, IDS, MTIF2, DYNC1LI1, QPCT, ZNF644, NACA3P, PTPA, MRPL22, OTUB1, CLCN3, BPGM, HBA2, RLIG1, ACOT11,
HSPB7, TPM1, AMZ2, HHATL, KLHDC1, PGM2, CSRP3, HYPK, LAMA4, MED1, COMMD6, HDAC8, ASF1A, DCBLD2, EIF6, RRP36, TWSG1, RAN, BTK, ARF6, HAX1, PPP2CB, NR4A1, EIF3M, ZNF415,
EIF3K, CALD1, PDHB, WDR41, RAMP2, SARAF, CH25H, PDLIM5, BRF2, ATP6AP2, HYOU1, ADCY5, NDUFB3, RIPK1, CAMTA1, LIPA, ZNF580, THEM5, ANKAR, INIP, LRRFIP1, TXNDC17, VNN1, AGER, LIN37,
RCAN3, ZNF706, FUCA1, MRPS17, RBM8A, GMFG, OSTF1, FLVCR2, MDH1, ADH1B, PIGP, ARHGAP17, HIKESHI, CMA1, MRPS24, NLRP3, PPP1R2, IFT25, PRICKLE3, PGS1, MRPL51, PODXL, SEPTIN5, VKORC1, ZNF419,
OXCT1, ALAS2, PAQR9, CACNA1C, PDGFD, FYB1, NDST1, SCIMP, RPS27, GSTA4, IL15, PPIF, ARNT, SHROOM3, SDCCAG8, TRAPPC4, OTOG, SGCE, CDC50B, RUVBL1, UBXN7, RASAL2, SMYD1, UPF1, DDX27,
PDE1A, KIF20A, CSTF2T, ENOPH1, CRYAB, TRMT112, LMBRD1, TNFAIP1, MRPS31, POP5, USP16, PAXBP1, NCKIPSD, TWF2, KCNJ5, CBY1, UQCRQ, INPP5J, ZKSCAN4, ESRRB, MORF4, AHCTF1, POGLUT2, LAT2, CLCN6,
CDK5RAP1, HACL1, MRPS28, NXPE3, SCN2B, GFI1B, PARP6, ELOA, PAIP2, PGD, MYL3, VIRMA, TRPV4, OSER1, SLC16A11, CXCL17, SH3BGR, DENND1A, TECR, MCOLN1, RILPL1, ANGPTL4, TMC3, PTGIS, GAPDH,
POLI, NOX4, STON1, ATP5F1C, FUZ, NREP, COX4I1, P4HA3, CAMK2D, SLC25A3, GPHRB, STON1-GTF2A1L, ADCY9, ZNF571, TRDMT1, GGPS1, IKBKB, FARS2, LHPP, ISM2, COX5A, TESPA1, MEF2D, GOLGA7, PITPNM2,
FDFT1, GAS2, CDC42EP2, AOAH, CARD8, TNNI3, AKT1S1, DLD, GET1, TACC2, MAP7D1, NSMCE1, EIF4A3, NNT, GNG5, POFUT1, OBSL1, PLIN5, ZMYM5, FOCAD, NOB1, TMEM14C, KCNE2, MYL2, ENO1,
TMEM258, ABCC8, NPEPL1, STOML2, CD84, S100PBP, PRRC1, NOD1, CACNB2, MAPK12, RFXANK, FARSB, MTFP1, GATA6, HERPUD1, DENR, TFIP11, CTF1, ZNF880, ARL1, MYD88, SUPV3L1, UBAC1, FBXO7, TP53INP2,
FKBP1B, MYOC, SEC22B, NDUFB5, CD74, KCNA5, COQ9, POMP, SCPEP1, A2M, HCN4, INTS4, CHORDC1, TRNT1, CKLF, IVD, AADAC, ARHGAP26, NDUFA3, CHPT1, BABAM1, HSPD1, CKMT2, FZD5, HRH4,
CLCN2, CPEB1, YWHAE, ZNF326, SLC8A1, PNRC2, SPCS1, GIMAP4, TNNC1, GPSM3, EPB41L2, ITPR2, SULT1C4, PROM1, ATG4C, TDRKH, HILPDA, MCCC1, PHF10, ATP5IF1, IPO9, CPSF6, COQ5, AASDH, INPP5F,
FGA, NFXL1, RPL37, COX7A1, DYNLRB1, ATRIP, SCD5, APCDD1L, NOP58, GCNA, CDH13, SLC27A4, HUWE1, RPL26L1, KCNA7, CLDND1, GFM2, SUCNR1, RANGRF, MED11, LRP10, TNNT2, RPL36, DPP8, HMG20B,
MYBPC3, UNC50, ITGA2, TF, XIRP2, IDH3A, FLOT1, PTPRG, TLL1, CDKL3, HTR4, COX7B, SLC16A1, LTN1, VIM, MTM1, UGT2B4, ZCCHC9, PPP1R1C, HAND1, CD163L1, SIGLEC15, GPR87, GSTK1, FHL1,
CCL18, PDE4DIP, UCKL1, SLC16A12, TRRAP, GATA2, CCND3, NIPSNAP3A, UVRAG, ERN1, EIF2A, BCO2, ELP5, RHAG, VEGFA, CFAP263, ARL14EP, FOSL2, CPQ, MLIP, RORA, PTAFR, PDIA3, ZC3H15, TOM1,
AP2M1, ANAPC15, TRAPPC6A, ENSA, RRAS2, P2RX3, SLC5A1, PSMC4, S100A1, TCTN1, PLEKHA8P1, SF3A2, MRPL18, TNFRSF25, PDLIM7, ATP13A3, HM13, CELF2, TGM2, EMCN, SLC10A7, UXT, FOXP1, KLF6, VOPP1,
FPR2, CTDSPL2, NIP7, THYN1, PPFIA4, MSRB1, ADORA1, NDUFB2, RAB23, GNS, ZNF528, APP, MMRN1, CASZ1, HADHB, MKRN2, IMPA1, CCT7, APAF1, VPS35L, SYNE1, SLC9A1, SLC29A2, FYCO1, FBN2,
UBR1, CIAO2B, KLF12, PYDC1, DNAJB6, ORMDL1, OSTC, SOD2, DGCR8, PPFIA2, CDC5L, SARNP, POLR2E, DIMT1, PPA2, VLDLR, EFHD1, ATP5F1A, COPB1, PLA2G2F, TBC1D8, CSRP2, ASPN, RPL3L, GJA1,
RCL1, PCOLCE, SLC12A9, NACA, AMT, PPA1, RYR2, ZNF641, PRKAA2, NRDC, MYOF, UNC45B, PPP4R3A, NR3C2, VDAC3, ADORA3, ANGPTL5, TUFM, ARHGAP25, SEC23IP, EVI2B, TTN, CYYR1, IRAK2, CD68,
CEP152, NOTCH1, APOM, CD300LF, NELFCD, CRNKL1, WDR26, VPS26A, ADRB2, GLT8D1, EIF4A1, RBM22, MTTP, KCNN2, DPF2, ATP5MF, SORBS2, GNAS, TSC22D3, HSPB3, KCTD10, NT5C3A, HDX, AP4E1, ADGRE1,
UBR5, GMEB1, SMOC2, E2F6, POLR1C, UBE2D2, TECRL, PLCE1, USP39, SYNPO2L, ZSCAN31, NSUN3, SLC14A1, CASQ2, TBC1D7, HTRA3, JTB, ARL6IP5, ZBTB16, DCAF6, MISO1, COA3, MAPKAPK3, FXYD5, PRPF40A,
NDUFC1, NOTCH4, AMD1, PRKRA, ZNF71, CCL26, KIF7, KAT8, ING3, HBA1, BPI, RIPK3, ZNF211, PFDN2, LPAR6, ABLIM2, COG6, DNASE1L1, ESM1, CASQ1, EDAR, ITGAV, NUCB1, KCNIP2, KCNQ1,
MXD3, GPAA1, SPHAR, KCNE4, SAMD4B, PAM, NR1H3, CS, TJP2, CLEC7A, ADGRG6, ITGB1BP2, SNN, PDE4D, CHMP3, PPP1R12B, SAE1, AATF, MRPS7, LANCL3, VPS4B, NDRG4, HECW2, MEMO1, CRYGS,
KCNJ2, KCNMB1, ALG5, RAB11A, PMPCB, NDOR1, PIGY, TRIM63, LGMN, ZRANB1, SLC4A3, VCAM1, LAMC1, ARID2, STAC, SPTAN1, CNN2
